Organism: Mus musculus
Source: miEAA, miRWalk Pathways mature

microRNAs (37):
mmu-miR-758-3p, mmu-miR-425-5p, mmu-miR-140-5p, mmu-miR-149-5p, mmu-miR-297a-5p, mmu-miR-125b-5p, mmu-miR-30e-5p, mmu-miR-301b-3p, mmu-miR-340-5p, mmu-miR-9-5p, mmu-miR-223-3p, mmu-miR-146a-5p, mmu-miR-136-5p, mmu-mir-483, mmu-miR-17-5p, mmu-miR-298-5p, mmu-miR-541-5p, mmu-miR-15a-5p, mmu-miR-34b-5p, mmu-miR-7b-5p, mmu-miR-324-3p, mmu-miR-133a-3p, mmu-miR-24-3p, mmu-miR-181a-5p, mmu-miR-362-5p,
mmu-miR-351-5p, mmu-miR-181b-5p, mmu-miR-124-3p, mmu-mir-137, mmu-miR-21a-5p, mmu-let-7b-5p, mmu-miR-19b-3p, mmu-mir-29a, mmu-miR-26a-5p, mmu-miR-503-5p, mmu-miR-190a-5p, mmu-miR-126a-3p

microRNA set: mmu04650 Natural killer cell mediated cytotoxicity
